cardiolipin acyl-chain remodeling
Caenorhabditis elegans, Gene Ontology annotations

Remodeling the acyl chains of premature (de novo synthesized) cardiolipin (1,3-bis(3-phosphatidyl)glycerol), through sequential deacylation and re-acylation reactions, to generate mature cardiolipin containing high-levels of unsaturated fatty acids.

Identifier: GO:0035965
Synonyms: cardiolipin acyl-chain remodelling
Parent terms: is a cardiolipin metabolic process
Aspect: biological process
Evidence codes: IBA biological aspect of ancestor

Genes annotated directly (1):
- acl-3 (Tafazzin family protein): involved in, IBA
